Organism: Gallus gallus
Source: Gene Ontology annotations
Aspect: biological process
Evidence codes: IBA biological aspect of ancestor; IEA electronic annotation

Genes annotated directly (3):
- ADD2 (adducin 2): involved in, IEA
- FOXJ1 (forkhead box J1): involved in, IEA
- MSN (moesin): involved in, IEA

Genes annotated directly: involved in, IBA (4):
- ITGA3 (integrin subunit alpha 3)
- ITGA6 (integrin subunit alpha 6)
- ITGA7 (integrin subunit alpha 7)
- LOC107049666 (integrin beta-7-like)

Further genes annotated to more specific terms (74):
A0A8V0X690, A0A8V0XMR8, A0A8V0XN35, A0A8V0ZS95, ALOX5, ANXA1, ARTN, BSG, CADM1, CATH1, CCL20, CCL29, CCL30B, CCL31, CCLI8, CD99, CH25H, CHGA, CRTAM, CXCL13, CXCL13L3, CXCRL, CYP7B1, DAPK2, DPEP1,
EDN2, EDN3, EDNRB, EMP2, FER, FLT1, FUT4, GAS6, GATA3, GBF1, GCNT1, GNAI1, GPR15, IL17RA, IL17RC, IL8L1, IL8L2, IRAK4, ITGA4, ITGB1, ITGB2, JAGN1, JAM2, JAM3, KIT,
LGALS3, MADCAM1, MSMP, MYO1G, NINJ1, PECAM1, PIKFYVE, PODXL2, PTPRO, S1PR1, SBDS, SCG2, SELE, SELP, SLC12A2, SYK, TAFA4, TBX21, TGFB2, TNFSF11, TRPM2, TSTD1, WNK1, XG

GO term: leukocyte migration
The movement of a leukocyte within or between different tissues and organs of the body.
Identifier: GO:0050900
Synonyms: immune cell migration; immune cell trafficking; leucocyte migration; leucocyte trafficking; leukocyte trafficking
Parent terms: is a immune system process; is a cell migration
Child terms with annotated genes: leukocyte migration involved in inflammatory response (3); leukocyte chemotaxis (44); cellular extravasation (15); diapedesis (2); mononuclear cell migration (33); myeloid leukocyte migration (41)
